GO term: mitochondrial translational initiation
Species: Arabidopsis thaliana
Database: Gene Ontology annotations
Description: The process preceding formation of the peptide bond between the first two amino acids of a protein in a mitochondrion. This includes the formation of a complex of the ribosome, mRNA, and an initiation complex that contains the first aminoacyl-tRNA.
Identifier: GO:0070124
Synonyms: mitochondrial translation initiation
Parent terms: is a translational initiation; part of mitochondrial translation
Aspect: biological process
Evidence codes: IBA biological aspect of ancestor

Genes annotated directly (1):
- AT1G34360 (translation initiation factor 3 (IF-3) family protein): involved in, IBA
